Organism: Xenopus laevis
Source: Gene Ontology annotations
Aspect: molecular function
Evidence codes: IEA electronic annotation

Genes annotated directly (2):
- plpp1.L (phospholipid phosphatase 1 L homeolog): enables, IEA
- plpp5.L (phospholipid phosphatase 5 L homeolog): enables, IEA

GO term: diacylglycerol diphosphate phosphatase activity
Catalysis of the reaction: a 1,2-diacyl-sn-glycerol 3-diphosphate + H2O = a 1,2-diacyl-sn-glycerol 3-phosphate + phosphate.
Identifier: GO:0000810
Synonyms: DGPP phosphatase activity; DGPP phosphohydrolase activity; diacylglycerol pyrophosphate phosphatase activity
Parent terms: is a pyrophosphatase activity
